Organism: Homo sapiens
Source: Harmonizome dataset Reactome Pathways 2024
Set type: pathway
Association: protein-pathway associations from curated pathways
Measurement: association by literature curation

Genes (126):
- ACD (ACD shelterin complex subunit and telomerase recruitment factor)
- ACR (acrosin)
- ADAM2 (ADAM metallopeptidase domain 2)
- ADAM20 (ADAM metallopeptidase domain 20)
- ADAM21 (ADAM metallopeptidase domain 21)
- ADAM30 (ADAM metallopeptidase domain 30)
- ATM (ATM serine/threonine kinase)
- ATR (ATR checkpoint kinase)
- B4GALT1 (beta-1,4-galactosyltransferase 1)
- BLM (BLM RecQ like helicase)
- BMP4 (bone morphogenetic protein 4)
- BRCA1 (BRCA1 DNA repair associated)
- BRCA2 (BRCA2 DNA repair associated)
- CATSPER1 (cation channel sperm associated 1)
- CATSPER2 (cation channel sperm associated 2)
- CATSPER3 (cation channel sperm associated 3)
- CATSPER4 (cation channel sperm associated 4)
- CATSPERB (catsper channel auxiliary subunit beta)
- CATSPERD (catsper channel auxiliary subunit delta)
- CATSPERG (catsper channel auxiliary subunit gamma)
- CBFA2T2 (CBFA2/RUNX1 partner transcriptional co-repressor 2)
- CD9 (CD9 molecule)
- CDK2 (cyclin dependent kinase 2)
- CDK4 (cyclin dependent kinase 4)
- CXCR4 (C-X-C motif chemokine receptor 4)
- DIDO1 (death inducer-obliterator 1)
- DMC1 (DNA meiotic recombinase 1)
- EOMES (eomesodermin)
- FIGNL1 (fidgetin like 1)
- FIRRM (FIGNL1 interacting regulator of recombination and mitosis)
- FKBP6 (FKBP prolyl isomerase family member 6 (inactive))
- H2AB1 (H2A.B variant histone 1)
- H2AC14 (H2A clustered histone 14)
- H2AC18 (H2A clustered histone 18)
- H2AC20 (H2A clustered histone 20)
- H2AC4 (H2A clustered histone 4)
- H2AC6 (H2A clustered histone 6)
- H2AC7 (H2A clustered histone 7)
- H2AJ (H2A.J histone)
- H2AX (H2A.X variant histone)
- H2AZ2 (H2A.Z variant histone 2)
- H2BC1 (H2B clustered histone 1)
- H2BC11 (H2B clustered histone 11)
- H2BC12 (H2B clustered histone 12)
- H2BC12L (H2B clustered histone 12 like)
- H2BC13 (H2B clustered histone 13)
- H2BC14 (H2B clustered histone 14)
- H2BC15 (H2B clustered histone 15)
- H2BC17 (H2B clustered histone 17)
- H2BC21 (H2B clustered histone 21)
- H2BC26 (H2B clustered histone 26)
- H2BC3 (H2B clustered histone 3)
- H2BC4 (H2B clustered histone 4)
- H2BC5 (H2B clustered histone 5)
- H2BC9 (H2B clustered histone 9)
- H3-3A (H3.3 histone A)
- H3-4 (H3.4 histone, cluster member)
- H3C15 (H3 clustered histone 15)
- H3C8 (H3 clustered histone 8)
- H4C1 (H4 clustered histone 1)
- HSPA2 (heat shock protein family A (Hsp70) member 2)
- HVCN1 (hydrogen voltage gated channel 1)
- IZUMO1 (izumo sperm-oocyte fusion 1)
- IZUMO2 (IZUMO family member 2)
- IZUMO3 (IZUMO family member 3)
- IZUMO4 (IZUMO family member 4)
- KCNU1 (potassium calcium-activated channel subfamily U member 1)
- LMNA (lamin A/C)
- LMNB1 (lamin B1)
- MLH1 (mutL homolog 1)
- MLH3 (mutL homolog 3)
- MND1 (meiotic nuclear divisions 1)
- MRE11 (MRE11 double strand break repair nuclease)
- MSH4 (mutS homolog 4)
- MSH5 (mutS homolog 5)
- NANOG (Nanog homeobox)
- NANOS3 (nanos C2HC-type zinc finger 3)
- NBN (nibrin)
- OVGP1 (oviductal glycoprotein 1)
- PDPN (podoplanin)
- POT1 (protection of telomeres 1)
- PRDM1 (PR/SET domain 1)
- PRDM9 (PR/SET domain 9)
- PSMC3IP (PSMC3 interacting protein)
- RAD21 (RAD21 cohesin complex component)
- RAD50 (RAD50 double strand break repair protein)
- RAD51 (RAD51 recombinase)
- RAD51C (RAD51 paralog C)
- RBBP8 (RB binding protein 8, endonuclease)
- REC8 (REC8 meiotic cohesin complex component)
- RPA1 (replication protein A1)
- RPA2 (replication protein A2)
- RPA3 (replication protein A3)
- SMC1A (structural maintenance of chromosomes 1A)
- SMC1B (structural maintenance of chromosomes 1B)
- SMC3 (structural maintenance of chromosomes 3)
- SOX17 (SRY-box transcription factor 17)
- SPAM1 (sperm adhesion molecule 1)
- SPO11 (SPO11 initiator of meiotic double strand breaks)
- STAG1 (STAG1 cohesin complex component)
- STAG2 (STAG2 cohesin complex component)
- STAG3 (STAG3 cohesin complex component)
- SUN1 (Sad1 and UNC84 domain containing 1)
- SUN2 (Sad1 and UNC84 domain containing 2)
- SYCE1 (synaptonemal complex central element protein 1)
- SYCE2 (synaptonemal complex central element protein 2)
- SYCE3 (synaptonemal complex central element protein 3)
- SYCP1 (synaptonemal complex protein 1)
- SYCP2 (synaptonemal complex protein 2)
- SYCP3 (synaptonemal complex protein 3)
- SYNE1 (spectrin repeat containing nuclear envelope protein 1)
- SYNE2 (spectrin repeat containing nuclear envelope protein 2)
- TERF1 (telomeric repeat binding factor 1)
- TERF2 (telomeric repeat binding factor 2)
- TERF2IP (TERF2 interacting protein)
- TET2 (tet methylcytosine dioxygenase 2)
- TEX12 (testis expressed 12)
- TEX15 (testis expressed 15, meiosis and synapsis associated)
- TFAP2C (transcription factor AP-2 gamma)
- TINF2 (TERF1 interacting nuclear factor 2)
- TOP3A (DNA topoisomerase III alpha)
- UBE2I (ubiquitin conjugating enzyme E2 I)
- ZP1 (zona pellucida glycoprotein 1)
- ZP2 (zona pellucida glycoprotein 2)
- ZP3 (zona pellucida glycoprotein 3)
- ZP4 (zona pellucida glycoprotein 4)

Gene set: Reproduction
The production of new individuals that contain some portion of genetic material inherited from one or more parent organisms. (Gene Ontology, GO_0000003)
Link: https://reactome.org/PathwayBrowser/#/R-HSA-1474165
